# Nlgn3

Organism: Mus musculus
Source: miEAA, miRTarBase mature

microRNAs (2):
mmu-miR-136-5p, mmu-miR-149-5p
